Organism: Rattus norvegicus
Source: miEAA, GO Annotations indirect mature

microRNAs (1):
- rno-miR-203a-3p

microRNA set: positive regulation of fever generation (GO:0031622)
